RASA4B (Homo sapiens): relations recorded in curated interaction databases

RASA4B interacts with EGFR (BioGRID) [PMID 28065597]; PCNA (IntAct) [PMID 26030842]; TRIM67 (BioGRID) [PMID 36215168].